Organism: Homo sapiens
Source: Harmonizome dataset GO Molecular Function Annotations 2025
Set type: molecular function
Association: gene-molecular function associations from curated gene annotations
Measurement: association by literature curation

Genes (7):
- CALY (calcyon neuron specific vesicular protein)
- CLTC (clathrin heavy chain)
- CLTCL1 (clathrin heavy chain like 1)
- HIP1 (huntingtin interacting protein 1)
- HIP1R (huntingtin interacting protein 1 related)
- NSG1 (neuronal vesicle trafficking associated 1)
- NSG2 (neuronal vesicle trafficking associated 2)

Gene set: clathrin light chain binding
Interacting selectively and non-covalently with a clathrin light chain. (Gene Ontology, GO_0032051)
Link: http://amigo.geneontology.org/amigo/term/GO:0032051
